Organism: Bos taurus
Source: Gene Ontology annotations
Aspect: molecular function
Evidence codes: IBA biological aspect of ancestor; IEA electronic annotation

Genes annotated directly (1):
- SMPD4: enables, IEA; IBA

GO term: sphingomyelin phosphodiesterase D activity
Catalysis of the reaction: H2O + sphingomyelin = ceramide 1-phosphate + choline + H+.
Identifier: GO:0050290
Parent terms: is a sphingomyelin phosphodiesterase activity
